microRNA set: Prrg1
Species: Mus musculus
Database: miEAA, NPInter mature

microRNAs (19):
mmu-miR-129-2-3p, mmu-miR-136-3p, mmu-miR-142a-3p, mmu-miR-143-3p, mmu-miR-16-1-3p, mmu-miR-1968-5p, mmu-miR-19a-3p, mmu-miR-203-3p, mmu-miR-26a-5p, mmu-miR-335-3p, mmu-miR-450b-3p, mmu-miR-452-3p, mmu-miR-465a-3p, mmu-miR-465b-3p, mmu-miR-465c-3p, mmu-miR-496a-3p, mmu-miR-503-3p, mmu-miR-539-3p, mmu-miR-669b-5p
